Organism: Homo sapiens
Source: miEAA, miRWalk GO mature

microRNAs (34):
- hsa-let-7b-5p
- hsa-let-7c-5p
- hsa-let-7d-5p
- hsa-let-7g-5p
- hsa-miR-101-3p
- hsa-miR-106b-5p
- hsa-miR-10a-5p
- hsa-miR-10b-5p
- hsa-miR-122-5p
- hsa-miR-125a-3p
- hsa-miR-130b-3p
- hsa-miR-148b-3p
- hsa-miR-17-5p
- hsa-miR-186-5p
- hsa-miR-192-5p
- hsa-miR-20a-5p
- hsa-miR-215-5p
- hsa-miR-218-5p
- hsa-miR-23b-3p
- hsa-miR-24-3p
- hsa-miR-25-3p
- hsa-miR-26b-5p
- hsa-miR-27a-3p
- hsa-miR-335-5p
- hsa-miR-33a-5p
- hsa-miR-375-3p
- hsa-miR-484
- hsa-miR-505-3p
- hsa-miR-548b-3p
- hsa-miR-615-3p
- hsa-miR-766-3p
- hsa-miR-877-3p
- hsa-miR-92b-3p
- hsa-miR-93-5p

microRNA set: GO0034237 protein kinase a regulatory subunit binding
